Organism: Danio rerio
Source: FishEnrichr library GO Biological Process GeneRIF Predicted zscore
Set type: genes predicted for the term from their co-expression with genes already linked to it

Genes (70):
ahr2, ak2, ar, arl6ip1, blvrb, bmp10, cap1, casp8, cd164, cdh5, cebp1, csrnp1a, ctsk, cxcl18b, cybb, eng, fli1rs, flna, fn1b, gadd45aa, grna, hbaa1, hlx1, ifi30a, igf2b,
igfbp1a, il4r.1, il6st, inpp5d, klf2b, lrrk2, ltbp3, lyn, mafba, mical2a, mmp25b, mpx, msna, myb, myh11a, myo18ab, myo1cb, nfkb1, nme2b.1, pdgfrb, piezo1, ponzr1, ptpn6, rac2, ren,
rock2a, scinlb, selp, slc4a2a, slc5a12, slc7a7, snx5, spi1b, stat6, tbx20, tfpi2, tgfb1b, tgfb2, tie1, tlr5a, tlr5b, tnfrsf1a, trpv1, vclb, wasb

Gene list: negative regulation of hemopoiesis (GO:1903707)
